Organism: Homo sapiens
Source: Enrichr library Rare Diseases AutoRIF Gene Lists
Set type: genes associated with a disease
Resource: https://amp.pharm.mssm.edu/geneshot/

Genes (50):
- ABR (ABR activator of RhoGEF and GTPase)
- ALK (ALK receptor tyrosine kinase)
- BAD (BCL2 associated agonist of cell death)
- BCR (BCR activator of RhoGEF and GTPase)
- BID (BH3 interacting domain death agonist)
- BRAF (B-Raf proto-oncogene, serine/threonine kinase)
- C3 (complement C3)
- C9 (complement C9)
- CARD14 (caspase recruitment domain family member 14)
- CARS1 (cysteinyl-tRNA synthetase 1)
- CCR4 (C-C motif chemokine receptor 4)
- CD1A (CD1a molecule)
- CD2 (CD2 molecule)
- CD4 (CD4 molecule)
- CD5 (CD5 molecule)
- CD68 (CD68 molecule)
- CD7 (CD7 molecule)
- CD79A (CD79a molecule)
- CD79B (CD79b molecule)
- CFP (complement factor properdin)
- CLU (clusterin)
- CTAGE1 (cutaneous T cell lymphoma-associated antigen 1)
- CXCR3 (C-X-C motif chemokine receptor 3)
- FCGR1A (Fc gamma receptor Ia)
- FES (FES proto-oncogene, tyrosine kinase)
- FOXP3 (forkhead box P3)
- G6PD (glucose-6-phosphate dehydrogenase)
- GZMB (granzyme B)
- ICAM1 (intercellular adhesion molecule 1)
- IL36RN (interleukin 36 receptor antagonist)
- ITCH (itchy E3 ubiquitin protein ligase)
- KY (kyphoscoliosis peptidase)
- LAT (linker for activation of T cells)
- LCT (lactase)
- LPP (LIM domain containing preferred translocation partner in lipoma)
- MICA (MHC class I polypeptide-related sequence A)
- MMP12 (matrix metallopeptidase 12)
- MSN (moesin)
- MX1 (MX dynamin like GTPase 1)
- NLRP1 (NLR family pyrin domain containing 1)
- NODAL (nodal growth differentiation factor)
- NOS2 (nitric oxide synthase 2)
- PDC (phosducin)
- POMC (proopiomelanocortin)
- TARS1 (threonyl-tRNA synthetase 1)
- TIA1 (TIA1 cytotoxic granule associated RNA binding protein)
- TIAL1 (TIA1 cytotoxic granule associated RNA binding protein like 1)
- TNF (tumor necrosis factor)
- TRPM2 (transient receptor potential cation channel subfamily M member 2)
- TTPA (alpha tocopherol transfer protein)

Gene list: Pityriasis lichenoides
